ubiquitin-modified protein reader activity
Aspergillus nidulans FGSC A4, Gene Ontology annotations

A molecular adaptor recognizes and binds a target protein containing a ubiquitination modification and brings the target protein into contact with another protein to allow those proteins to function in a coordinated way.

Identifier: GO:0140036
Synonyms: ubiquitin-dependent protein binding
Parent terms: is a ubiquitin-like protein reader activity
Aspect: molecular function
Evidence codes: IBA biological aspect of ancestor

Genes annotated directly (1):
- ANIA_07704 (WD repeat PLAP family protein): enables, IBA
